# Mo-molybdopterin cofactor metabolic process

Organism: Pseudomonas aeruginosa PAO1
Source: Gene Ontology annotations
Aspect: biological process
Evidence codes: IEA electronic annotation

The chemical reactions and pathways involving the Mo-molybdopterin cofactor, essential for the catalytic activity of some enzymes. The cofactor consists of a mononuclear molybdenum (Mo) ion coordinated by one or two molybdopterin ligands.

Genes annotated directly (1):
- mobA (molybdenum cofactor guanylyltransferase): involved in, IEA

Further genes annotated to more specific terms (12):
moaE, moaB2, napA, moaA2, moaC, moaB1, PA5180, moaA1, moeA2, moeA1, PA1090, moaD

Identifier: GO:0019720
Synonyms: Mo-molybdopterin cofactor metabolism
Parent terms: is a molybdopterin cofactor metabolic process
Child terms with annotated genes: Mo-molybdopterin cofactor biosynthetic process (13)
